# PMC2766922__F2

Organism: Homo sapiens
Source: Harmonizome dataset PFOCR Pathway Figure Associations 2023
Set type: pathway

Signaling pathways downstream of HVEM, LIGHT, and their binding partners are shown (Pathway Figure Optical Character Recognition, )

Genes (7):
CD160 TRAF2 TRAF3 GRB2 BCR BTLA NEB

Study: PMC2766922
Link: https://pfocr.wikipathways.org/figures/PMC2766922__F2.html
